# protein disulfide isomerase activity

Organism: Gallus gallus
Source: Gene Ontology annotations
Aspect: molecular function
Evidence codes: IBA biological aspect of ancestor; IEA electronic annotation; ISS sequence or structural similarity

Catalysis of the rearrangement of both intrachain and interchain disulfide bonds in proteins.

Genes annotated directly (6):
- ERP44 (endoplasmic reticulum protein 44): enables, IBA; IEA
- P4HB (prolyl 4-hydroxylase subunit beta): enables, IEA; IBA
- PDIA3 (protein disulfide isomerase family A member 3): enables, IEA; ISS; IBA
- PDIA4 (protein disulfide isomerase family A member 4): enables, IEA; IBA
- QSOX1 (quiescin Q6 sulfhydryl oxidase 1): enables, IBA; IEA; ISS
- TXNDC5 (thioredoxin domain containing 5): enables, IEA; IBA

Genes annotated directly: enables, IEA (6):
PDIA5, ENOX1, PDILT, ITGB3, PDIA6, TMX3

Shown not to apply (2):
- LOC107048995 (endoplasmic reticulum resident protein 27-like): enables, IBA
- PDIA2 (protein disulfide isomerase family A member 2): enables, IBA

Identifier: GO:0003756
Synonyms: disulphide bond formation; protein disulfide-isomerase; protein disulphide isomerase activity; protein thiol-disulfide exchange; protein thiol-disulphide exchange
Parent terms: is a intramolecular oxidoreductase activity, transposing S-S bonds; is a catalytic activity, acting on a protein
